14583454-Table4
Homo sapiens, Harmonizome dataset GeneSigDB Published Gene Signatures

Study: PMID:14583454
Link: http://genesigdb.org/genesigdb/signaturedetail.jsp?signatureId=14583454-Table4
Set type: PubMedID
Association: gene-PubMedID associations by PubMedID of publication reporting gene signature
Measurement: association by data aggregation

Genes (35):
- ADCYAP1R1 (ADCYAP receptor type I)
- ADD3 (adducin 3)
- AKAP1 (A-kinase anchoring protein 1)
- BTG2 (BTG anti-proliferation factor 2)
- CHI3L2 (chitinase 3 like 2)
- COL6A1 (collagen type VI alpha 1 chain)
- CRKL (CRK like proto-oncogene, adaptor protein)
- CSE1L (chromosome segregation 1 like)
- CSF1R (colony stimulating factor 1 receptor)
- CTNNB1 (catenin beta 1)
- DAPK1 (death associated protein kinase 1)
- EEF1A1 (eukaryotic translation elongation factor 1 alpha 1)
- FEZ1 (fasciculation and elongation protein zeta 1)
- FGF2 (fibroblast growth factor 2)
- FN1 (fibronectin 1)
- GABBR1 (gamma-aminobutyric acid type B receptor subunit 1)
- GBP2 (guanylate binding protein 2)
- IGFBP3 (insulin like growth factor binding protein 3)
- ITGA7 (integrin subunit alpha 7)
- KCNN3 (potassium calcium-activated channel subfamily N member 3)
- KHSRP (KH-type splicing regulatory protein)
- KLF6 (KLF transcription factor 6)
- MAP3K5 (mitogen-activated protein kinase kinase kinase 5)
- MMP16 (matrix metallopeptidase 16)
- NCAM1 (neural cell adhesion molecule 1)
- NOTCH2 (notch receptor 2)
- NTRK2 (neurotrophic receptor tyrosine kinase 2)
- PLXNB1 (plexin B1)
- PPP2R5A (protein phosphatase 2 regulatory subunit B'alpha)
- RND2 (Rho family GTPase 2)
- SEPTIN2 (septin 2)
- SORL1 (sortilin related receptor 1)
- TGFB2 (transforming growth factor beta 2)
- TNR (tenascin R)
- XRCC6 (X-ray repair cross complementing 6)
